microRNA set: CEP250
Species: Homo sapiens
Database: miEAA, miRTarBase mature

microRNAs (3):
hsa-miR-222-3p hsa-miR-484 hsa-miR-615-3p
